# DG(18:3n6/0:0/22:4n6)

Organism: Homo sapiens
Source: Harmonizome dataset HMDB Metabolites of Enzymes
Set type: metabolite
Association: protein-metabolite associations by manual literature curation
Measurement: association by literature curation

Genes (108):
AGK, AKAP13, ARAF, ARHGAP29, ARHGAP45, ARHGEF2, ARHGEF28, AWAT1, AWAT2, BRAF, CDC42BPA, CDC42BPB, CDC42BPG, CDIPT, CDS1, CDS2, CEL, CHPT1, CIT, DAGLA, DAGLB, DEF8, DGAT1, DGAT2, DGAT2L6,
DGKA, DGKB, DGKD, DGKE, DGKG, DGKH, DGKI, DGKK, DGKQ, GAL3ST1, GMIP, KSR1, KSR2, LIPC, LIPE, LIPF, LIPG, LPL, MOGAT1, MOGAT2, MOGAT3, MYO9B, PCYT1A, PGS1, PITPNM1,
PLCB1, PLCB2, PLCB3, PLCB4, PLCD1, PLCD3, PLCD4, PLCE1, PLCG1, PLCG2, PLCH1, PLCH2, PLCZ1, PLEKHM1, PLEKHM3, PLPP1, PLPP2, PLPP3, PNLIP, PNLIPRP1, PNLIPRP2, PNLIPRP3, PNPLA2, PNPLA3, PNPLA4,
PRKCA, PRKCB, PRKCD, PRKCE, PRKCG, PRKCH, PRKCI, PRKCQ, PRKCZ, PRKD1, PRKD2, PRKD3, RAF1, RAPGEF2, RASGRP1, RASGRP2, RASGRP4, RASSF1, ROCK1, ROCK2, SGMS1, SGMS2, SLC27A1, STAC3, TNS2,
TRPC3, TRPC6, TRPC7, UNC13A, UNC13B, UNC13C, VAV2, VAV3

Link: http://www.hmdb.ca/metabolites/HMDB56301
